microRNA set: Sh2d3c
Species: Mus musculus
Database: miEAA, NPInter mature

microRNAs (19):
mmu-miR-128-3p mmu-miR-130a-3p mmu-miR-130b-3p mmu-miR-1894-3p mmu-miR-1931 mmu-miR-1933-3p mmu-miR-1941-3p mmu-miR-27a-3p mmu-miR-27b-3p mmu-miR-291b-3p mmu-miR-301a-3p mmu-miR-301b-3p mmu-miR-3471 mmu-miR-380-3p mmu-miR-434-3p mmu-miR-504-5p mmu-miR-543-3p mmu-miR-6539 mmu-miR-721
